Organism: Mus musculus
Source: CellMarker 2.0
Tissue: Lung
Condition: Lung Cancer

Marker genes (3):
- Itgam (integrin alpha M): experiment (PMID 35145525)
- Ly6g (lymphocyte antigen 6 family member G): experiment (PMID 35145525)
- Ptprc (protein tyrosine phosphatase receptor type C): experiment (PMID 35145525)

Cell type: Neutrophil, Lung, Lung Cancer
Cell Ontology: CL:0000775
Papers: Picturing of the Lung Tumor Cellular Composition by Multispectral Flow Cytometry. Frontiers in immunology 2022 (PMID 35145525)
